Organism: Sus scrofa
Source: Gene Ontology annotations
Aspect: biological process
Evidence codes: IBA biological aspect of ancestor; IEA electronic annotation

Genes annotated directly (2):
- LRRK2 (leucine rich repeat kinase 2): involved in, IEA
- TMEM25 (transmembrane protein 25): involved in, IBA; IEA

GO term: negative regulation of excitatory postsynaptic potential
Any process that prevents the establishment or decreases the extent of the excitatory postsynaptic potential (EPSP) which is a temporary increase in postsynaptic potential due to the flow of positively charged ions into the postsynaptic cell. The flow of ions that causes an EPSP is an excitatory postsynaptic current (EPSC) and makes it easier for the neuron to fire an action potential.
Identifier: GO:0090394
Synonyms: negative regulation of excitatory post-synaptic membrane potential; reduction of excitatory postsynaptic membrane potential
Parent terms: is a negative regulation of biological process; is a modulation of excitatory postsynaptic potential
Regulates: negatively regulates excitatory postsynaptic potential
